Organism: Bos taurus
Source: Gene Ontology annotations
Aspect: biological process
Evidence codes: IBA biological aspect of ancestor; IEA electronic annotation; ISS sequence or structural similarity

Genes annotated directly (8):
- DAZAP2 (DAZ associated protein 2): involved in, ISS; IEA
- YTHDF1 (YTH N6-methyladenosine RNA binding protein F1): involved in, IBA; IEA
- GRB7 (growth factor receptor bound protein 7): involved in, ISS
- G3BP1: involved in, IEA; ISS; IBA
- YTHDF2 (YTH N6-methyladenosine RNA binding protein F2): involved in, ISS; IEA
- LSM14A (LSM14A mRNA processing body assembly factor): involved in, IBA
- DDX6 (DEAD-box helicase 6): involved in, IBA
- OGFOD1 (2-oxoglutarate and iron dependent oxygenase domain containing 1): involved in, ISS

Genes annotated directly: involved in, IEA (9):
CSDE1, DYNC1H1, EIF2S1, G3BP2, HECA, PRRC2C, TIA1, UBAP2L, YTHDF3

GO term: cytoplasmic stress granule assembly
The aggregation, arrangement and bonding together of proteins and RNA molecules to form a cytoplasmic stress granule.
Identifier: GO:0034063
Parent terms: is a membraneless organelle assembly
